Organism: Macaca mulatta
Source: Gene Ontology annotations
Aspect: molecular function
Evidence codes: IEA electronic annotation

Genes annotated directly (1):
- CD4 (CD4 molecule): enables, IEA

GO term: interleukin-16 receptor activity
Combining with interleukin-16 and transmitting the signal from one side of the membrane to the other to initiate a change in cell activity.
Identifier: GO:0042012
Synonyms: IL-16 receptor activity; IL-16R
Parent terms: is a cytokine receptor activity
